Organism: Mus musculus
Source: TFLink, small- and large-scale evidence (part 1 of 2)

Targets (4698):
1500011B03Rik, 1600014C23Rik, 1700001O22Rik, 1700028J19Rik, 1810024B03Rik, 1810062G17Rik, 2010109A12Rik, 2010315B03Rik, 2310022A10Rik, 2310034G01Rik, 2310061I04Rik, 2810408A11Rik, 3110001I22Rik, 3110070M22Rik, 4921504E06Rik, 4930444P10Rik, 4930447C04Rik, 4930519P11Rik, 6030469F06Rik, 6820408C15Rik, 9330161L09Rik, A630095N17Rik, A730071L15Rik, A930002H24Rik, A930033H14Rik,
AA474408, Aagab, Aars1, Aarsd1, Abca1, Abca13, Abca17, Abca3, Abca7, Abcb8, Abcc1, Abcc4, Abcc6, Abcc8, Abcd2, Abcd3, Abce1, Abcf2, Abhd11, Abhd12, Abhd13, Abhd17b, Abhd18, Abhd2, Abhd4,
Abi2, Ablim1, Ablim2, Abr, Abt1, Abtb1, Acaa1a, Acaa2, Acaca, Acacb, Acad10, Acad11, Acadl, Acadm, Acads, Acbd3, Acbd4, Acbd5, Acbd6, Acer3, Acin1, Acly, Aco2, Acot11, Acot13,
Acot7, Acox1, Acox2, Acp5, Acp6, Acp7, Acrbp, Acsbg1, Acsf2, Acsl1, Acsl4, Acsl6, Acss1, Acss2, Acta2, Actb, Actc1, Actl6a, Actn2, Actn4, Actr1b, Actr2, Actr3, Acvr1, Acvrl1,
Acy1, Ada, Adam12, Adam15, Adam17, Adam23, Adam33, Adamts2, Adamts3, Adamts6, Adamts8, Adamtsl2, Adamtsl4, Adamtsl5, Adap2, Adarb2, Adat1, Adck1, Adck2, Adck5, Adcy10, Adcy7, Add1, Add3, Adgra3,
Adgrb2, Adgre5, Adgrf2, Adgrg5, Adgrl2, Adhfe1, Adig, Adm2, Adnp, Ado, Adora1, Adprhl1, Adprm, Adra1d, Adrm1, Adsl, Adss1, Adss2, Afap1l1, Afdn, Aff4, Afg1l, Afg2a, Afg3l1, Afmid,
Aftph, Agap1, Agap3, Agbl1, Agbl5, Agfg1, Agk, Ago1, Ago2, Agpat1, Agpat2, Agpat3, Agpat5, Agps, Agrn, Agt, Agtr1a, Agtrap, Ahdc1, Ahnak, Ahsa2, Aig1, Aimp2, Airim, Ajap1,
Ajm1, Ak1, Ak4, Ak8, Akain1, Akap10, Akap7, Akap8, Akirin1, Akna, Akt1, Akt2, Alcam, Aldh2, Aldh3b2, Aldh3b3, Aldh4a1, Aldoa, Alg13, Alg3, Alg5, Alkbh1, Alkbh2, Alkbh3, Alkbh7,
Alox12, Aloxe3, Alpk2, Alpl, Amacr, Amd1, Amigo1, Amigo3, Ammecr1, Ammecr1l, Amotl2, Ampd2, Ampd3, Amt, Amz1, Anapc10, Anapc16, Anapc2, Anapc5, Anapc7, Angel1, Angel2, Angpt2, Angptl2, Angptl3,
Angptl4, Angptl6, Ank, Ank1, Ank3, Ankhd1, Ankib1, Ankle1, Ankle2, Ankra2, Ankrd1, Ankrd10, Ankrd13a, Ankrd13d, Ankrd24, Ankrd26, Ankrd35, Ankrd39, Ankrd40, Ankrd61, Ano8, Anp32a, Anxa3, Anxa5, Anxa9,
Ap1ar, Ap1b1, Ap1g1, Ap1g2, Ap1m1, Ap1s2, Ap3m1, Ap3m2, Ap4b1, Ap4e1, Ap4m1, Ap4s1, Ap5b1, Ap5s1, Apbb2, Apbb3, Apcdd1, Aph1b, Api5, Apobec1, Apoc1, Apoe, Apoh, Apoo, Appl1,
Aqp4, Aqp7, Arap1, Arap2, Arc, Arcn1, Arf4, Arfgap2, Arfgap3, Arfgef2, Arg2, Arhgap10, Arhgap11a, Arhgap12, Arhgap17, Arhgap21, Arhgap22, Arhgap23, Arhgap26, Arhgap27, Arhgap29, Arhgap32, Arhgap35, Arhgap4, Arhgdia,
Arhgef1, Arhgef10l, Arhgef19, Arhgef2, Arhgef39, Arhgef7, Arid1b, Arid2, Arih2, Ark2c, Arl10, Arl11, Arl4a, Arl4c, Arl4d, Arl5b, Arl6ip1, Arl6ip6, Arl8a, Armc6, Armc8, Arpc1a, Arpc2, Arpc3, Arpc4,
Arpc5, Arrb1, Arrb2, Arrdc1, Arrdc3, Arsa, Arsg, Arsi, Art1, Art3, Arvcf, Asap1, Asb10, Asb12, Asb18, Asb2, Asb6, Ascc1, Ascc2, Ascl4, Asf1a, Asf1b, Ash2l, Asic3, Asl,
Asns, Asph, Asprv1, Asrgl1, Ass1, Asxl1, Atad3a, Atat1, Ate1, Atf1, Atf3, Atf4, Atf5, Atf6b, Atf7, Atg10, Atg13, Atg2a, Atg4b, Atg5, Atl3, Atm, Atn1, Atosa, Atosb,
Atox1, Atp10a, Atp1a1, Atp1b1, Atp2a2, Atp2b1, Atp2b4, Atp5f1a, Atp5f1e, Atp5mc2, Atp5mk, Atp5pb, Atp5pf, Atp6v0a1, Atp6v0a4, Atp6v0b, Atp6v1a, Atp6v1c2, Atp6v1d, Atp6v1f, Atp6v1g2, Atp8b1, Atpaf2, Atpsckmt, Atraid,
Atrn, Atxn1, Atxn10, Atxn2, Atxn7l1, AU040320, Auh, Aurkb, Auts2, Avpi1, AW146154, AW554918, Axdnd1, Axin1, Axin2, Azin1, B230217C12Rik, B3galnt2, B3galt6, B3gnt2, B3gnt8, B4galnt3, B4galt3, B4galt5, B4galt7,
B4gat1, B9d2, Bach2, Bag2, Bag4, Bahcc1, Bahd1, Baiap2, Baiap2l1, Baiap3, Bambi, Banp, Batf2, Baz2b, Bbc3, Bbip1, BC016579, BC024978, BC025920, Bcam, Bcan, Bcar3, Bcas3, Bckdk, Bcl2l11,
Bcl2l12, Bcl2l2, Bcl3, Bcl7a, Bclaf1, Bcor, Bcs1l, Bend4, Bend5, Bfar, Bfsp2, Bhlhe40, Bhmt2, Bicd1, Bicdl1, Bicral, Bin2, Birc6, Blcap, Bloc1s1, Bltp3a, Blvrb, Bmal1, Bmal2, Bmf,
Bmp3, Bmp8b, Bmpr1a, Bms1, Bnc2, Bnip1, Bnip2, Bod1l, Bok, Bola1, Bola2, Bop1, Borcs6, Borcs7, Brcc3, Brd1, Brd2, Brd3, Brd7, Bricd5, Brinp2, Brix1, Brk1, Brme1, Brox,
Brwd1, Bsdc1, Bsn, Btbd10, Btbd3, Btbd8, C1qbp, C1qtnf5, C2cd4a, C2cd5, C730034F03Rik, C8g, Ca7, Cables1, Cabp2, Cachd1, Cacna1a, Cacna1b, Cacna1c, Cacna2d2, Cacna2d4, Cacnb3, Cacnb4, Cacng3, Cacng6,
Cacul1, Cad, Calcoco1, Calcoco2, Cald1, Calm1, Calm2, Calm3, Calml3, Calr3, Camk1, Camk1d, Camk2b, Camk2d, Camk2n1, Camkk1, Camsap1, Camta1, Camta2, Capn1, Capn10, Capn5, Capns1, Capns2, Caprin1,
Capzb, Card14, Card19, Card9, Carm1, Carmil1, Carns1, Cars2, Casd1, Caskin2, Casp2, Casp7, Casp8ap2, Casq1, Casq2, Castor1, Cat, Catsperd, Catsperg1, Catsperg2, Cav2, Cav3, Cavin1, Cbfa2t2, Cbfa2t3,
Cbfb, Cblc, Cbln3, Cbr3, Cbr4, Cbx2, Cbx6, Cbx7, Cc2d1b, Cc2d2a, Ccdc102a, Ccdc117, Ccdc120, Ccdc127, Ccdc136, Ccdc137, Ccdc148, Ccdc157, Ccdc163, Ccdc17, Ccdc186, Ccdc30, Ccdc32, Ccdc33, Ccdc40,
Ccdc51, Ccdc57, Ccdc59, Ccdc62, Ccdc63, Ccdc68, Ccdc69, Ccdc74a, Ccdc85a, Ccdc87, Ccdc9, Ccdc92, Ccdc9b, Cckar, Ccl6, Ccn3, Ccn4, Ccna1, Ccna2, Ccnc, Ccnd2, Ccnd3, Ccne1, Ccne2, Ccnf,
Ccni, Ccnjl, Ccnl1, Ccnl2, Ccnq, Ccny, Ccnyl1, Ccp110, Ccpg1, Ccs, Ccser2, Cct2, Cct3, Cct5, Cct8, Cd151, Cd164, Cd24a, Cd276, Cd320, Cd36, Cd37, Cd47, Cd6, Cd68,
Cd82, Cd99l2, Cdan1, Cdc14a, Cdc14b, Cdc20b, Cdc23, Cdc25b, Cdc27, Cdc34, Cdc37, Cdc37l1, Cdc42bpa, Cdc42bpg, Cdc42ep1, Cdc42ep3, Cdc42ep4, Cdc42se1, Cdc45, Cdca3, Cdca5, Cdcp2, Cdh13, Cdh2, Cdh22,
Cdh4, Cdhr1, Cdk13, Cdk18, Cdk2, Cdk5rap1, Cdk7, Cdkal1, Cdkl3, Cdkl5, Cdkn1a, Cdkn1b, Cdkn2d, Cdnf, Cdpf1, Cds1, Cdx2, Ceacam19, Cebpd, Cebpz, Cecr2, Cela3b, Celf4, Cenpa, Cenpf,
Cenpl, Cenpo, Cenpp, Cep120, Cep126, Cep135, Cep152, Cep162, Cep170, Cep19, Cep20, Cep250, Cep295, Cep350, Cep44, Cep55, Cep57, Cep63, Cep85, Cercam, Cerk, Cers2, Cers3, Ces1d, Cfap126,
Cfap210, Cfap298, Cfap36, Cfap410, Cfap44, Cfap45, Cfap52, Cfap74, Cfap97, Cfb, Cfl2, Cflar, Cgnl1, Chaf1b, Chchd1, Chchd7, Chd2, Chd3, Chd4, Chd5, Chd8, Chdh, Chi3l1, Chic2, Chit1,
Chkb, Chmp1a, Chmp4b, Chmp6, Chn1, Chn2, Chp1, Chpt1, Chrdl2, Chrna2, Chsy1, Chtop, Ciao2b, Ciao3, Ciapin1, Ciart, Cic, Cidea, Cilk1, Cilp2, Cimap2, Cimip2c, Cirbp, Cisd1, Cisd2,
Cisd3, Cish, Cited2, Cited4, Ciz1, Ckap2, Cklf, Ckm, Ckmt2, Clasp1, Clcn3, Clcn7, Cldn23, Cldn3, Clec12a, Clint1, Cln3, Cln5, Cln8, Clns1a, Clptm1l, Clpx, Clstn1, Cltb, Clu,
Clybl, Cmas, Cmbl, Cmc4, Cmklr1, Cmklr2, Cmtm8, Cmtr1, Cmtr2, Cmya5, Cnbd2, Cndp1, Cnih4, Cnn2, Cnnm3, Cnot10, Cnot4, Cnot7, Cnot8, Cnpy1, Cntnap1, Cntrl, Cntrob, Coa4, Coa5,
Coa6, Cobl, Cog3, Cog8, Col16a1, Col1a1, Col27a1, Col2a1, Col4a3, Col7a1, Commd9, Comt, Coprs, Cops7b, Cops8, Coq10b, Coq2, Coq8a, Coq9, Coro2a, Coro2b, Coro7, Cox14, Cox15, Cox16,
Cox20, Cox4i1, Cox4i2, Cox5a, Cox5b, Cox5b-ps, Cox6a2, Cox6b1, Cox6b2, Cox6c, Cox7a1, Cox7a2l, Cox7c, Cox8b, Coxfa4, Cpa3, Cpap, Cpd, Cpeb2, Cpeb3, Cplane2, Cpne9, Cpox, Cpped1, Cpsf3,
Cpsf4, Cpsf4l, Cpt1a, Cpt1b, Cpt2, Cpxm1, Cracd, Cracr2a, Cracr2b, Crb3, Crcp, Creb1, Creb3, Creb3l3, Crebzf, Creld1, Crhr1, Crhr2, Crip2, Cript, Crkl, Crlf3, Crls1, Crmp1, Crot,
Crtap, Crtc3, Cryab, Cryba4, Crybg2, Cryl1, Cryzl1, Cryzl2, Cs, Csdc2, Csnk1e, Csnk2b, Csrp3, Ctbp1, Ctbp2, Ctdnep1, Ctdspl, Ctdspl2, Ctnna1, Ctnna3, Ctnnal1, Ctnnbl1, Ctsc, Ctsl, Cttn,
Ctu1, Cuedc1, Cul1, Cul2, Cul5, Cul9, Cutal, Cwc22, Cwc27, Cx3cl1, Cxcl16, Cxcr5, Cyb561, Cyb5b, Cyb5r4, Cybc1, Cycs, Cyfip1, Cyld, Cyp24a1, Cyp26a1, Cyp2t4, Cyp39a1, Cyp4f17, Cyp51,
Cyren, Cysrt1, Cyth1, Cyth3, D3Ertd751e, D430019H16Rik, D8Ertd738e, Dab2, Dab2ip, Dag1, Daglb, Dalrd3, Dao, Daxx, Dbf4, Dbi, Dbndd2, Dbp, Dbr1, Dcaf10, Dcaf11, Dcaf15, Dcaf17, Dcaf4, Dcaf8,
Dcakd, Dck, Dclre1b, Dclre1c, Dcph1, Dct, Dctn6, Dcun1d3, Dcun1d4, Dcxr, Ddb1, Ddhd1, Ddit4, Ddr1, Ddrgk1, Ddt, Ddx20, Ddx24, Ddx31, Ddx39a, Ddx41, Deaf1, Decr1, Dedd, Dedd2,
Def6, Def8, Dennd1b, Dennd2a, Dennd2b, Dennd3, Dennd4b, Depdc1b, Depdc5, Depp1, Deptor, Derl2, Des, Dexi, Dgcr6, Dgke, Dglucy, Dguok, Dhcr7, Dhdds, Dhfr, Dhrs3, Dhrs4, Dhrs7, Dhrs7c,
Dhx30, Dhx32, Dhx34, Dhx35, Dhx37, Dhx8, Diaph1, Dimt1, Dip2a, Dipk1a, Dipk2a, Dis3, Dis3l, Disp2, Disp3, Dlat, Dld, Dlg3, Dlg4, Dlg5, Dlgap4, Dll1, Dlx1, Dlx5, Dmap1,
Dmpk, Dmrt3, Dmrtb1, Dmrtc2, Dmtn, Dmxl2, Dna2, Dnaaf1, Dnaaf2, Dnaaf4, Dnaaf6, Dnah10, Dnah17, Dnai1, Dnai4, Dnai7, Dnaja1, Dnaja2, Dnaja3, Dnajb1, Dnajb2, Dnajb5, Dnajc11, Dnajc14, Dnajc17,
Dnajc19, Dnajc22, Dnajc27, Dnajc3, Dnajc6, Dnajc8, Dnal1, Dnal4, Dnase1l2, Dnm2, Dnmt3a, Dnmt3l, Doc2g, Dock11, Dock5, Dock6, Dohh, Dok1, Dok3, Dok7, Dolpp1, Dot1l, Dpf1, Dpf2, Dph3,
Dph5, Dpm2, Dppa2, Dpy30, Dpysl4, Dram1, Drc10, Drc11l, Dsg2, Dst, Dtna, Dtnb, Dtwd1, Dtx1, Dtx3, Duoxa1, Dusp1, Dusp11, Dusp12, Dusp15, Dusp3, Dusp4, Dusp6, Dusp7, Dut,
Dux, Dvl1, Dvl3, Dync1h1, Dync1li1, Dync2i1, Dynll2, Dynlt1, Dynlt4, Dyrk1b, Dyrk2, Dyrk3, Dysf, Dzank1, Dzip1, E030030I06Rik, E2f8, Eaf1, Eapp, Ebag9, Ece2, Ech1, Echdc1, Echdc3, Echs1,
Eci1, Eci2, Edc4, Eddm13, Edem1, Edem2, Edem3, Edf1, Edn2, Edn3, Eef1akmt2, Eef1akmt4, Eef1g, Eef2, Eef2k, Eef2kmt, Eeig1, Efcab12, Efhc1, Efnb1, Efr3a, Efs, Egf, Egfl7, Egflam,
Egln1, Egln2, Egln3, Egr2, Ehd1, Ehd4, Ehmt1, Ehmt2, Eif2a, Eif2s1, Eif2s2, Eif3c, Eif3h, Eif4e, Eif4e1b, Eif4e2, Eif4enif1, Eif4g1, Eif5a, Elf1, Elf2, Elf3, Elf5, Elfn1, Elk4,
Ell, Ell2, Ell3, Elmo2, Elmo3, Eloc, Elovl1, Elovl7, Elp5, Emc1, Emc10, Emc8, Emd, Emg1, Eml3, Emp1, Emx2, Endod1, Endou, Engase, Enkd1, Eno1, Eno3, Enoph1, Enpp4,
Entr1, Entrep2, Eogt, Eomes, Epb41, Epb41l1, Epb41l2, Epb41l4a, Epcam, Epg5, Epha1, Epha2, Epha3, Epha5, Ephb1, Ephb3, Ephx1, Epm2aip1, Epn3, Epo, Eprs1, Eps15, Eps8l2, Erbb3, Erbin,
Ergic1, Eri3, Erlin1, Ern1, Ero1b, Erp29, Erp44, Esam, Esco1, Espn, Esrp1, Esrp2, Esrra, Esrrb, Esrrg, Esyt2, Esyt3, Etaa1, Etfa, Etfbkmt, Etfrf1, Etl4, Etnk1, Etv4, Eva1a,
Evi5, Evi5l, Evl, Evpl, Ewsr1, Exd1, Exo5, Exoc2, Exosc4, Exosc8, Exph5, Ext1, Extl1, Extl2, F2rl1, F3, Fa2h, Faap100, Faap20, Fabp5, Faf1, Fahd1, Faim, Fam107b, Fam110a,
Fam114a1, Fam135a, Fam13a, Fam151b, Fam161a, Fam168a, Fam174c, Fam178b, Fam20a, Fam216a, Fam217b, Fam219a, Fam219b, Fam221a, Fam222a, Fam227b, Fam228b, Fam229b, Fam234a, Fam234b, Fam24a, Fam25a, Fam32a, Fam3a, Fam43a,
Fam53b, Fam72a, Fam90a1b, Fam98a, Fan1, Fancc, Fance, Fancg, Fanci, Fancl, Fank1, Farp1, Farsa, Fasn, Fastk, Fblim1, Fbrs, Fbrsl1, Fbxl12, Fbxl17, Fbxl19, Fbxl3, Fbxl5, Fbxo16, Fbxo21,
Fbxo24, Fbxo31, Fbxo32, Fbxo33, Fbxo34, Fbxo4, Fbxo47, Fbxo6, Fbxo7, Fbxw2, Fbxw5, Fbxw9, Fcgrt, Fcho2, Fchsd1, Fdft1, Fdps, Fech, Fem1c, Fermt2, Fgd3, Fgd4, Fgf1, Fgf13, Fgf18,
Fgf21, Fgfr1, Fgfr4, Fgfrl1, Fhdc1, Fhip1b, Fhip2b, Fhit, Fhl2, Fhod1, Fhod3, Fitm1, Fkbp11, Fkbp2, Fkbp4, Fkbp5, Fkbpl, Fktn, Flii, Flnc, Flrt1, Flt4, Flywch2, Fmc1, Fmn1,
Fmod, Fnbp1l, Fndc3a, Fndc3b, Fndc7, Fntb, Fos, Fosl1, Fosl2, Foxd2, Foxh1, Foxi3, Foxj3, Foxo1, Foxp1, Foxp4, Foxr1, Fpgs, Fras1, Frem2, Frg2f1, Frmd4a, Frmd4b, Frmd6, Fry,
Fscn1, Fsd1l, Fsip1, Ftl1, Fto, Ftsj3, Fubp3, Fuca1, Fuca2, Fuom, Furin, Fus, Fut1, Fut4, Fut8, Fuz, Fxn, Fxyd1, Fxyd2, Fxyd3, Fyttd1, Fzd1, Fzd6, G2e3, G3bp1,
G430095P16Rik, G6pc3, G6pdx, Gaa, Gabarap, Gabbr1, Gabpa, Gabpb1, Gabpb2, Gadd45a, Galnt18, Galnt4, Galr3, Ganab, Gapdh, Gapvd1, Garem1, Garre1, Gata2, Gata4, Gata6, Gatad2a, Gatd3a, Gba2, Gbe1,
Gbp4, Gbp6, Gca, Gcat, Gcc1, Gcdh, Gcfc2, Gchfr, Gck, Gcn1, Gcnt2, Gcnt7, Gcsh, Gde1, Gdpd3, Gem, Gemin2, Gemin7, Gen1, Get4, Gfap, Gfod1, Gfra1, Gga1, Gga3,
Ggct, Ggnbp1, Ggnbp2, Ggt1, Ggt6, Ggt7, Ggta1, Ghdc, Ghr, Gid8, Gimap9, Gin1, Gins2, Gipc2, Git1, Gjb3, Gjb5, Gjb6, Gjc2, Gk, Glb1l, Glb1l2, Gle1, Glis2, Glmn,
Glmp, Glrx, Glrx2, Gls, Gls2, Glt1d1, Glt28d2, Glud1, Glyctk, Glyr1, Gm10382, Gm10384, Gm10549, Gm10715, Gm10717, Gm10718, Gm10719, Gm10720, Gm10722, Gm11116, Gm11149, Gm11168, Gm11627, Gm11992, Gm16253,
Gm17455, Gm17535, Gm19426, Gm20390, Gm20441, Gm20449, Gm20521, Gm20661, Gm20695, Gm20696, Gm21738, Gm2381, Gm26620, Gm27021, Gm28044, Gm28047, Gm28539, Gm29394, Gm29609, Gm3625, Gm3646, Gm37240, Gm42906, Gm43302, Gm43517,
Gm44503, Gm49486, Gm49948, Gm5148, Gm525, Gm527, Gm5447, Gm5475, Gm6658, Gm6899, Gm7008, Gm826, Gm9, Gm9955, Gm9978, Gmcl1, Gmeb1, Gmnn, Gmppb, Gmpr, Gmpr2, Gna13, Gna15, Gnai2, Gnao1,
Gnb1, Gnb2, Gnb3, Gng10, Gng13, Gng5, Golga5, Golga7, Gopc, Gorab, Gorasp1, Gorasp2, Got1, Got2, Gpa33, Gpaa1, Gpam, Gpat3, Gpat4, Gpatch2, Gpatch8, Gpbp1, Gpbp1l1, Gpc1, Gpc4,
Gpc5, Gpcpd1, Gpd2, Gpi1, Gpld1, Gpn3, Gpr108, Gpr12, Gpr137c, Gpr146, Gpr156, Gpr161, Gpr173, Gpr179, Gpr19, Gpr35, Gpr39, Gprasp1, Gprc5a, Gpsm1, Gpt, Gpt2, Gpx4, Gramd1a, Gramd1b,
Gramd1c, Gramd2b, Gramd4, Grb14, Grb7, Grep1, Grhl1, Grhpr, Grid2ip, Grifin, Grik5, Grin2a, Grin2c, Grk2, Grk3, Grk4, Grk5, Grk6, Grm2, Grm8, Grn, Grsf1, Grtp1, Gsap, Gsc,
Gsdma, Gsdma2, Gse1, Gsk3b, Gss, Gsta2, Gsta3, Gsta4, Gsta5, Gstm1, Gstm2, Gstt2, Gstt3, Gstz1, Gtf2a1, Gtf2h1, Gtf2h2, Gtf2i, Gtf2ird1, Gtf3c2, Gtf3c5, Gtpbp2, Gtpbp3, Gtpbp4, Guf1,
Guk1, Gulp1, Gusb, H1f4, H2-K1, H2-T5, H2ac11, H2ac13, H2ac21, H2ac22, H2ac23, H2ac4, H2ac6, H2ac7, H2ac8, H2bc7, H3-3a, H6pd, Hacd1, Hadha, Hagh, Hand1, Harbi1, Hat1, Haus5,
Hbegf, Hbp1, Hbs1l, Hcfc1, Hcfc1r1, Hcfc2, Hcn2, Hcn3, Hdac4, Hdac5, Hdac7, Hddc2, Hdgf, Hdhd3, Hdlbp, Heatr1, Heatr5a, Hebp2, Hectd1, Hectd2, Hectd3, Hemk2, Herpud1, Hes1, Hexb,
Heyl, Hgfac, Hhatl, Hibch, Hic2, Hinfp, Hint2, Hip1, Hip1r, Hipk3, Hira, Hirip3, Hist1h2ap, Hivep2, Hivep3, Hk1, Hltf, Hmbs, Hmcn2, Hmgb2, Hmgcs1, Hmgxb3, Hmmr, Hmox1, Hnrnpab,
Hnrnpdl, Hnrnpf, Hnrnpl, Hnrnpm, Hnrnpr, Hnrnpu, Hnrnpul2, Homer1, Homer2, Hook1, Hook2, Hoxc8, Hoxd10, Hoxd3, Hpcal4, Hpd, Hpdl, Hpn, Hps1, Hps3, Hps5, Hpse, Hr, Hrc, Hrh3,
Hsd17b12, Hsd17b14, Hsd17b4, Hsd17b8, Hsdl2, Hsf1, Hsf4, Hsp90aa1, Hsp90ab1, Hsp90b1, Hspa14, Hspa5, Hspa8, Hspb1, Hspb2, Hspb6, Hspb7, Hspb8, Hspg2, Hsph1, Htr1d, Iah1, Iars1, Ice1, Icmt,
Icosl, Ide, Idh3b, Idh3g, Idua, Iffo1, Ifi35, Ifih1, Ifnlr1, Ifrd1, Ifrd2, Ift122, Ift20, Ift46, Ift81, Igbp1, Igfals, Igfn1, Iglj3, Iglj3p, Igsf5, Igsf8, Igsf9, Igtp, Ik,
Ikbkg, Ikzf2, Il11ra1, Il12rb1, Il13ra1, Il15ra, Il17rb, Il17re, Il18bp, Il1r1, Il22ra1, Il4i1, Ilk, Ilkap, Ilrun, Impa2, Inafm1, Inava, Inca1, Inf2, Ing1, Ing2, Ing5, Inha, Ino80,
Ino80b, Ino80e, Inpp1, Inpp4a, Inpp5a, Inpp5d, Inpp5e, Inpp5f, Inpp5j, Insm1, Insrr, Insyn1, Ints10, Ints11, Ints2, Invs, Ip6k1, Ip6k3, Ipo13, Ipp, Iqank1, Iqch, Iqsec1, Irak2, Irf2bp2,
Irf3, Irf5, Irf8, Irf9, Irgm2, Irgq, Irx4, Isca1, Isca2, Islr2, Isoc2b, Ist1, Isy1, Itfg1, Itga2b, Itgad, Itgav, Itgb1, Itgb1bp1, Itm2b, Itpk1, Itpr2, Itprid2, Itpripl2, Itsn1,
Itsn2, Ivns1abp, Izumo1, Izumo4, Jade3, Jag1, Jak2, Jam2, Jarid2, Jcad, Jdp2, Jkamp, Jmjd1c, Jmjd8, Jmy, Josd1, Jph2, Jpt2, Jtb, Jup, Kalrn, Kank1, Kank2, Kat14, Kat2b,
Kat6a, Katnal1, Katnal2, Katnb1, Katnip, Kbtbd12, Kbtbd7, Kcna1, Kcnb1, Kcnd2, Kcne1, Kcnh2, Kcnip2, Kcnip3, Kcnj11, Kcnj12, Kcnk3, Kcnk9, Kcnmb4, Kcnn2, Kcnq1, Kcns3, Kcp, Kctd12, Kctd15,
Kctd17, Kctd18, Kctd2, Kctd20, Kctd21, Kctd6, Kdelr2, Kdf1, Kdm1b, Kdm2b, Kdm4a, Kdm4c, Kdm5a, Kdm6b, Khdrbs1, Khk, Khnyn, Kiaa0895, Kiaa1522, Kidins220, Kif11, Kif18b, Kif1a, Kif1c, Kif26a,
Kif26b, Kifc1, Kifc3, Klc1, Klc2, Klc3, Klf16, Klf3, Klf5, Klhdc10, Klhdc3, Klhdc7a, Klhdc8a, Klhdc8b, Klhdc9, Klhl21, Klhl22, Klhl23, Klhl25, Klhl26, Klhl30, Klhl31, Klhl34, Klhl38, Klhl42,
Klhl8, Klhl9, Klk1, Klk1b16, Klk8, Klrg2, Kmo, Kmt2a, Kmt2b, Kmt2d, Kmt2e, Kmt5a, Kmt5c, Knstrn, Kpna3, Kpna6, Kras, Krcc1, Kremen1, Krit1, Krt14, Krt16, Krt222, Krt80, Krtap2-20,
Krtcap2, Krtcap3, Krtdap, Kyat3, L2hgdh, L3hypdh, Lactb2, Lactbl1, Lad1, Lag3, Lama5, Lamc1, Lamc2, Lamtor1, Lamtor2, Large1, Large2, Larp1b, Larp4, Lasp1, Lat, Lbp, Lca5l, Lclat1, Lcn12,
Lcn5, Lcp1, Lctl, Ldb1, Ldhd, Ldlrad3, Ldlrad4, Ldlrap1, Lekr1, Lemd2, Lemd3, Lenep, Leo1, Lfng, Lgals1, Lgals3, Lgals8, Lgi1, Lgr4, Lhfpl2, Lhx3, Lias, Lifr, Lig4, Lima1,
Limch1, Limd1, Limk1, Limk2, Lims1, Lin7b, Lin7c, Lingo1, Lingo2, Lingo3, Lipe, Lipt2, Litaf, Llgl2, Lmbr1, Lmcd1, Lmf2, Lmln, Lmo4, Lmo7, Lmod2, Lmod3, Lmx1a, Lnpep, Lnx1,
Lonp1, Loxl3, Lpar2, Lpcat3, Lpcat4, Lpgat1, Lpin3, Lpl, Lpp, Lrch3, Lrch4, Lrfn3, Lrig1, Lrp1, Lrp1b, Lrp2bp, Lrp3, Lrp4, Lrp5, Lrp8, Lrr1, Lrrc10, Lrrc14, Lrrc14b, Lrrc2,
Lrrc24, Lrrc27, Lrrc38, Lrrc41, Lrrc49, Lrrc52, Lrrc72, Lrrc75b, Lrrc8a, Lrrc8d, Lrrd1, Lrrn4, Lrsam1, Lrtm1, Lrtm2, Lsm1, Lsm14b, Lsm4, Lsm7, Lsm8, Lsr, Ltbp1, Ltbp2, Ltbp4, Ltbr,
LTO1, Luc7l, Luc7l2, Luc7l3, Lurap1, Ly6d, Ly6e, Ly6g6c, Ly6g6e, Lypd4, Lypd5, Lypd9, Lyrm1, Lyrm7, Lyset, Lysmd1, Lysmd4, Lyst, Lyzl4, Lztr1, M6pr, Mab21l3, Macf1, Macroh2a1, Mad1l1,
Mad2l1, Mad2l2, Madd, Maea, Maf1, Mafg, Mafk, Mageb16, Mageb3, Magi2, Magix, Mal, Malt1, Maml3, Man1b1, Man2a1, Manba, Manbal, Maneal, Manf, Mansc1, Map10, Map1lc3b, Map2, Map2k2,
Map2k3, Map2k4, Map2k6, Map3k10, Map3k14, Map3k2, Map3k4, Map3k5, Map3k6, Map3k7, Map3k8, Map4, Map4k3, Map4k5, Map6, Map6d1, Map7d1, Map9, Mapk12, Mapk6, Mapk8ip3, Mapk9, Mapkap1, Mapkapk3, Mapkapk5,
Mapkbp1, Mapre1, Mapre2, Mapt, Marchf5, Marchf7, Marchf8, Mas1, Maskbp3, Mast2, Mast4, Mastl, Mat2b, Matr3, Mavs, Max, Mb, Mb21d2, Mbd3, Mbd4, Mbd6, Mblac2, Mbtd1, Mbtps1, Mcat,
Mccc1, Mcidas, Mcm7, Mcph1, Mcrip1, Mcu, Mcur1, Mdc1, Mdfi, Mdfic, Mdga1, Mdh2, Mdk, Mdm2, Mdm4, Mdn1, Me1, Mea1, Meaf6, Meak7, Med11, Med17, Med21, Med22, Med26,
Med31, Med7, Med8, Mef2a, Mef2b, Mef2d, Megf11, Megf6, Mei4, Meig1, Meiosin, Meis1, Meis3, Melk, Mertk, Mesd, Met, Metrnl, Mettl15, Mettl24, Mettl25, Mex3c, Mex3d, Mfap1a, Mfap1b,
Mfap5, Mfn1, Mfn2, Mfrp, Mfsd2b, Mfsd6, Mfsd6l, Mgat1, Mgat4b, Mgat5, Mgat5b, Mgme1, Mgst2, Mia2, Mia3, Mib2, Mical1, Mid1ip1, Mid2, Mideas, Midn, Mier1, Mif4gd, Miga2, Mims1,
Mims2, Mindy1, Mink1, Miox, Mipol1, Mis12, Mki67, Mknk1, Mknk2, Mkx, Mlf2, Mlh1, Mlh3, Mlip, Mlkl, Mllt11, Mllt6, Mlph, Mlxip, Mmachc, Mme, Mmp11, Mmp15, Mmp17, Mmp24

Transcription factor: Thra (thyroid hormone receptor alpha)
